Organism: Canis lupus familiaris
Source: Gene Ontology annotations
Aspect: biological process
Evidence codes: IEA electronic annotation

Genes annotated directly (1):
- CCR2 (C-C motif chemokine receptor 2): involved in, IEA

GO term: positive regulation of thymocyte migration
Any process that activates or increases the frequency, rate or extent of thymocyte migration.
Identifier: GO:2000412
Synonyms: positive regulation of thymic lymphocyte migration
Parent terms: is a positive regulation of T cell migration; is a regulation of thymocyte migration
Regulates: positively regulates thymocyte migration
